Organism: Homo sapiens
Source: Enrichr library Rummagene signatures
Set type: gene sets mined from supplementary tables of open-access papers
Resource: https://rummagene.com/

Labelled up (551):
SLC27A2, CDC25A, NAA16, TPBG, RRP1, OLFM1, FASTKD3, SLC30A1, PRR16, TGM2, PTRH2, CYP1B1, ENTREP1, NKRF, SPINK4, TPD52L1, RPL37A, COL8A1, NOP56, GAB4, PMM2, EIF2S1, DEPTOR, TMEM120B, PPIG,
SLC16A6, C8orf44-SGK3, SBNO2, SIDT2, DDX21, ADORA1, ESF1, EIF1AY, SLC25A17, PDZK1P1, STC1, JARID2, POLR1C, AFF1, RPL37AP8, RRP9, IL17RB, NOL8, CSE1L, PHLDA1, KCNK5, FOS, TTF2, ATP2A2, PCYT1B,
PMAIP1, PIK3CG, KAZN, SVIL, CYCS, SNAPC1, BAZ1A, ABCE1, NAA15, FJX1, HOXC6, HIF1A, ATP11A, PMS1, IPPK, DNAJB14, AKAP1, CARD10, TGFA, TGIF2, FGF18, SMC4, SYNE3, TNS1, FCGR1BP,
SLK, MAP4K5, RAI14, TBPL1, CXCL12, STC2, DYNLT3, WDR43, NMRK1, OSGIN1, P2RY2, EFHD2, EIF3J, ABCF2, ELF1, ETF1, GINS3, EEIG1, NCOR2, URB2, NPL, PLAC1, TCERG1, ZNF267, DTL,
PDLIM3, CYP26B1, GNL3, UTP25, LRRFIP2, WWC1, TMEM267, NXT1, SLC2A1, PDZK1, NUP58, EPB41L3, ZNF239, HLA-DRB1, ABCD3, PKD1, IGFBP4, ATAD2, TIMM17A, DIMT1, PRSS23, ADO, RIOX2, TAX1BP1, ECE1,
SCAF11, TMA16, RRP1B, SCNN1B, CCN1, NLE1, JAK2, PEX11A, TUBB2B, NCF2, DNAJA1, DCX, OSTF1, DNAJB9, SLC7A6, UTP14A, VWF, AIMP1, RET, COA7, OGFOD1, BCL2, RABGGTB, NOAZFP, CRKL,
RAB31, GADD45B, CD44, SP3, CBFA2T3, FAM216A, PRP4K, CCDC88C, TAF1D, AREG, PPRC1, ZNF12, TIMM9, ITPK1, GTPBP4, ELOVL2, CA12, WDR3, PRKAG2, DUSP7, SLC25A32, DR1, SYNCRIP, PTGER3, CHD1,
PAK1IP1, MAP4K3, HSPA4, TFF2, THUMPD2, RPP40, CCNH, NPY1R, POP1, NIP7, RGS10, TIPARP, TEX10, LARP4, MIS18BP1, ANXA9, FOXO3, RHOBTB3, ABTB2, MSMB, MYOF, AMD1, HS3ST3A1, PTGES, KLF4,
NUP98, AHCTF1, CDC42EP1, PTH, MICB, TMED5, FASTKD2, EXOSC2, ENDOD1, TENT5A, MRPS30, MAST4, BHLHE41, ZPR1, UMPS, SLC2A14, SLC7A5, MPPED2, CLASP2, SLC25A24, MACF1, MINDY1, PPFIA4, SYNE2, FHL2,
HSPA13, CAND1, BIRC3, AGPAT5, BOP1, AEN, ARHGEF18, UTP14C, FCGR1A, RBM25, SPATS2L, DHCR7, BACE1, ANKRD6, ADCY1, GLS, PDCD11, GREB1, ADHFE1, EIF2S2, POLR1G, ZBTB11, DNMBP, CALM1, WNT5A,
FLNB, DHRS3, NBN, PPIF, SRSF2, EN2, TSKU, AUNIP, VCPKMT, TBKBP1, DNTTIP2, SLC26A2, SH3BP5, PALB2, EGR3, TIMM8A, VRK1, MICA, KIF2A, WDR12, ABCF2-H2BK1, HCK, UBE2W, SLC39A8, SEMA3B,
CCND1, RANBP2, EEF1E1, EIF5B, TPR, UTP3, FARSA, INPP5A, TMEM164, PODXL, TIAM1, FADS1, SLC19A2, CROT, KDM4B, VDR, SGK1, TSEN2, CTPS1, ZNHIT6, SEC14L2, PITX1, PIP4K2A, PGR, NDUFAF4,
MAMLD1, SLC22A5, MAX, SLC6A6, NOL11, DLC1, CHD9, RFC3, HK2, WDR74, SRP19, CCN5, MAT2A, FZD7, XPOT, RHOD, SYBU, TOM1, TFRC, EXOSC9, LSG1, RAN, MAPT, NUFIP1, RLN2,
RXYLT1, GEMIN4, HEG1, SYNDIG1, MTDH, HLA-DRB5, BCL11B, ANKRD46, RBBP8, SULT2B1, RAB11FIP1, MYBL1, OXR1, PFKFB3, GLA, GRPEL1, MICAL2, RARA, DDX18, UCK2, MYB, PRPF38B, SHB, SMOX, WNT4,
MED13L, MAP6D1, NETO2, NHERF1, TRPC6, CTR9, KCNQ1, GAD1, TFPI2, DDX10, WFS1, HOXC5, HLA-DRB4, TFF1, REEP1, NAT10, TOE1, TASOR2, RAPGEFL1, UNC119, SULT1C2, CITED1, ZC3H15, GEM, KRR1,
THOC5, EDRF1, IFRD1, TFAM, ABAT, ADRA2A, PUS1, IL6ST, GAB2, PUS7, ASB13, OLFML3, TAF9, GP5, PRIM1, SLC25A36, PUM3, CXCL13, CCNE2, CA2, CASP7, FCGR2A, NUP153, SINHCAF, ATR,
TMPRSS3, SHISAL1, ARL3, PLAAT3, HEY2, TFB2M, LRP8, SERPINB9, RETREG1, CISH, PDSS1, ADCY9, TBC1D30, THBS1, METTL1, OPN3, GINS2, PAPSS2, RHOBTB1, RRP15, ARMCX6, PRELID3B, SIAH2, CXCL10, ARL5A,
RMI1, RANBP6, NR2F2, BAG1, SLC7A1, PPAN-P2RY11, DKC1, MRTO4, RCL1, ISG20L2, SNX24, MTPAP, KIAA0040, MPHOSPH10, FCGR2B, CEBPZ, SUB1, TH, ARMCX3, HSPA14, CTSD, MRPL15, PPAN, BRIX1, SOX3,
ZNF185, DHRS2, NMD3, PDLIM2, PPAT, KCNF1, PNP, ASNSD1, NOP16, SGK3, SEC62, U2SURP, SDC2, NR5A2, INPP5F, FCGR2C, SLC16A1, MED24, BYSL, BLVRB, NOC3L, ABHD2, UST, SUMF2, RSL1D1,
BRCC3, UGCG, PNN, RASGRP1, DBF4, SEH1L, MGAT2, EPHA3, VEGFA, KRT13, FEN1, RLN1, TIPIN, QTRT2, CCNL1, NOP2, CELSR2, USP1, SDK2, SLC25A15, RUBCNL, CCNE1, HSPB8, EIF1AX, ARHGEF10L,
LRIG1, GATA4, CHPT1, HLA-DRB3, EDNRB, MAFF, RRP12, NRIP1, CHSY1, SLC39A14, DDX47, SLC22A4, FKBP4, CCDC86, EPB41L1, ZNF146, PCK1, NOLC1, DNAJC2, RIF1, MTERF3, NAV2, MAK16, FOXK2, PNO1,
FCMR, SERBP1, CYP27B1, CHST8, SLC2A3, ZBTB35, GNL2, CALCR, SYNJ2, FUT4, SACS, FOXC1, HEATR1, LRRC15, NEMF, PYCR3, PLOD2, MREG, MIS12, AMMECR1, NOL6, ODR4, CYP7A1, B3GALNT1, SRSF7,
SEMA3G

Gene set: PMC3225231-1752-0509-5-138-S1.XLS-Early 0 05 Up Probes Ann txt-Gene
Study: PMC3225231
